Organism: Homo sapiens
Source: miEAA, GO Annotations indirect mature

microRNAs (65):
hsa-let-7a-5p, hsa-let-7e-5p, hsa-miR-1224-3p, hsa-miR-1228-3p, hsa-miR-125b-2-3p, hsa-miR-1260a, hsa-miR-1260b, hsa-miR-1277-5p, hsa-miR-1306-5p, hsa-miR-134-5p, hsa-miR-137-3p, hsa-miR-216b-3p, hsa-miR-221-3p, hsa-miR-223-5p, hsa-miR-224-5p, hsa-miR-25-3p, hsa-miR-297, hsa-miR-30a-5p, hsa-miR-30b-5p, hsa-miR-30c-5p, hsa-miR-30d-5p, hsa-miR-30e-5p, hsa-miR-3118, hsa-miR-3157-3p, hsa-miR-3164,
hsa-miR-32-5p, hsa-miR-363-3p, hsa-miR-367-3p, hsa-miR-369-3p, hsa-miR-3692-3p, hsa-miR-374a-5p, hsa-miR-374b-5p, hsa-miR-375-3p, hsa-miR-3924, hsa-miR-4263, hsa-miR-4287, hsa-miR-4685-3p, hsa-miR-4701-5p, hsa-miR-4780, hsa-miR-532-3p, hsa-miR-5580-3p, hsa-miR-567, hsa-miR-568, hsa-miR-5692b, hsa-miR-5692c, hsa-miR-581, hsa-miR-588, hsa-miR-623, hsa-miR-6753-3p, hsa-miR-6758-5p,
hsa-miR-6780b-3p, hsa-miR-6808-3p, hsa-miR-6820-3p, hsa-miR-6832-3p, hsa-miR-6856-5p, hsa-miR-6886-3p, hsa-miR-7107-3p, hsa-miR-758-3p, hsa-miR-874-3p, hsa-miR-9-5p, hsa-miR-92a-3p, hsa-miR-92b-3p, hsa-miR-93-5p, hsa-miR-938, hsa-miR-943

microRNA set: positive regulation of fertilization (GO:1905516)
